# NONMMUG039787

Organism: Mus musculus
Source: miEAA, NPInter mature

microRNAs (28):
- mmu-miR-6240
- mmu-miR-1249-3p
- mmu-miR-3085-3p
- mmu-miR-18a-5p
- mmu-miR-299b-3p
- mmu-miR-28a-5p
- mmu-miR-328-3p
- mmu-miR-7239-3p
- mmu-miR-7220-3p
- mmu-miR-378a-3p
- mmu-miR-296-5p
- mmu-miR-339-5p
- mmu-miR-708-5p
- mmu-miR-3064-5p
- mmu-miR-665-3p
- mmu-miR-7b-5p
- mmu-miR-682
- mmu-miR-18b-5p
- mmu-miR-329-3p
- mmu-miR-149-5p
- mmu-miR-299a-5p
- mmu-miR-362-5p
- mmu-miR-127-3p
- mmu-miR-377-3p
- mmu-miR-6370
- mmu-miR-499-5p
- mmu-miR-6395
- mmu-miR-323-3p
